Organism: Homo sapiens
Source: DisGeNET, all sources
Class: Disease or Syndrome

Score 0.1 to 0.3 (1):
ADA

Score below 0.1, mostly text-mined (58):
IFNG, TNF, IL17D, RHOF, RNF34, IL27, CFP, ESAT, CXCL8, IL10, MT1JP, TLR2, CD274, NCAPG2, BST1, CAMP, CAPN1, CD19, CCR4, CCR5, DEFB4A, FHIT, CBLIF, CXCR3, NR3C1,
HSD11B1, IFNB1, IL1RN, IL2RA, IL18, CXCL10, ISG20, LSAMP, MAX, PEPD, CCL2, CCL8, SLC11A1, TGFB1, TLR4, TP53, WNT3, SOCS3, CD83, CD163, LAMP3, IL22, FOXP3, IL26, MYDGF,
VTCN1, INTS4, ROMO1, BTLA, THEMIS, MIR30C1, MIR30C2, DEFB4B

Disease: Pleural Tuberculosis
UMLS: C0041326
